Gastric antral vascular ectasia
Homo sapiens, Enrichr library Jensen DISEASES

Set type: genes associated with a disease
Resource: http://diseases.jensenlab.org/

Genes (9):
- EXOSC9 (exosome component 9)
- OXCT1 (3-oxoacid CoA-transferase 1)
- ATP12A (ATPase H+/K+ transporting non-gastric alpha2 subunit)
- CENPB (centromere protein B)
- DDX21 (DExD-box helicase 21)
- CENPA (centromere protein A)
- ATP4A (ATPase H+/K+ transporting subunit alpha)
- CENPS (centromere protein S)
- UBTF (upstream binding transcription factor)
